Organism: Homo sapiens
Source: miEAA, miRTarBase mature

microRNAs (64):
- hsa-miR-548ap-5p
- hsa-miR-3187-3p
- hsa-miR-548y
- hsa-miR-548at-5p
- hsa-miR-4659a-3p
- hsa-miR-6718-5p
- hsa-miR-203b-5p
- hsa-miR-642a-5p
- hsa-miR-760
- hsa-miR-4778-3p
- hsa-miR-548ae-5p
- hsa-miR-3190-5p
- hsa-miR-892b
- hsa-miR-8054
- hsa-miR-6892-3p
- hsa-miR-6829-3p
- hsa-miR-548i
- hsa-miR-548w
- hsa-miR-548j-5p
- hsa-miR-218-5p
- hsa-miR-548l
- hsa-miR-4774-5p
- hsa-miR-548ak
- hsa-miR-877-3p
- hsa-miR-548ad-5p
- hsa-miR-5700
- hsa-miR-4659b-3p
- hsa-miR-4529-5p
- hsa-miR-586
- hsa-miR-4490
- hsa-miR-548bb-5p
- hsa-let-7a-2-3p
- hsa-miR-6831-3p
- hsa-miR-548am-5p
- hsa-miR-548aq-5p
- hsa-miR-5009-3p
- hsa-miR-559
- hsa-miR-140-5p
- hsa-miR-548d-5p
- hsa-miR-6875-3p
- hsa-miR-140-3p
- hsa-miR-548ar-5p
- hsa-miR-193a-3p
- hsa-miR-548ab
- hsa-miR-1264
- hsa-miR-548a-5p
- hsa-miR-548au-5p
- hsa-miR-548ay-5p
- hsa-miR-548as-5p
- hsa-miR-30c-5p
- hsa-miR-548k
- hsa-miR-548c-5p
- hsa-miR-193b-3p
- hsa-miR-196a-5p
- hsa-miR-6878-3p
- hsa-miR-4477a
- hsa-miR-548b-5p
- hsa-miR-6791-3p
- hsa-miR-548av-5p
- hsa-miR-548o-5p
- hsa-miR-4727-3p
- hsa-miR-4460
- hsa-miR-2276-5p
- hsa-miR-548h-5p

microRNA set: LYRM2
